GPS2 (Homo sapiens): relations recorded in MSigDB transcription factor motif sets

GPS2 has its expression controlled by E2F1; LEF1; NKX2-1; SP1; STAT6; TFDP1.